Organism: Candida albicans SC5314
Source: Gene Ontology annotations
Aspect: biological process
Evidence codes: IEA electronic annotation

Genes annotated directly: acts upstream of or within, IEA (5):
CAALFM_C111090CA CAALFM_C202150CA CAALFM_C500790CA CAALFM_CR08900CA ESS1

GO term: co-transcriptional mRNA 3'-end processing, cleavage and polyadenylation pathway
Any process involved in transcription termination-coupled 3' processing of RNA polymerase II mRNA transcripts by the 3' end cleavage and addition of a poly(A) tail.
Identifier: GO:0180010
Synonyms: cotranscriptional 3' processing of RNA polymerase II mRNA transcripts
Parent terms: is a mRNA 3'-end processing; is a co-transcriptional RNA 3'-end processing, cleavage and polyadenylation pathway
